# response to virus (GO:0009615)

Organism: Rattus norvegicus
Source: miEAA, GO Annotations indirect mature

microRNAs (5):
- rno-miR-290
- rno-miR-129-5p
- rno-miR-98-5p
- rno-miR-30a-5p
- rno-let-7d-3p
